decreased level of ubiquitinated protein in cell during cellular response to methyl methanesulfonate
Schizosaccharomyces pombe, PomBase single-locus phenotype annotations

A cell phenotype observed in the vegetative growth phase of the life cycle in which the amount of ubiquitinated protein measured the cell is lower than normal during a cellular response to methyl methanesulfonate. Total protein or a specific protein may be affected.

Identifier: FYPO:0005673
Synonyms: decreased level of ubiquitinated protein in cell during cellular response to methyl methanesulfonate during vegetative growth; decreased level of ubiquitinated protein in cell during cellular response to MMS; decreased level of ubiquitylated protein in cell during cellular response to methyl methanesulfonate; decreased ubiquitinated protein level during cellular response to methyl methanesulfonate during vegetative growth; reduced level of ubiquitinated protein in cell during cellular response to methyl methanesulfonate
Parent terms: is a decreased protein level during cellular response to methyl methanesulfonate; is a decreased level of ubiquitinated protein in cell

Genes whose perturbation gives this phenotype (1):
- ubp2 (ubiquitin hydrolase Ubp2): ubp2delta (deletion, Western blot assay) PMID:27151298
